Coats disease ORPHA:190
Homo sapiens, Enrichr library Orphanet Augmented 2021

Set type: genes associated with a disease
Resource: http://www.orphadata.org/

Genes (101):
ADCY8, ADCYAP1R1, ADGRA1, AMER2, ANK2, ARNT2, ASTN1, ATP1B2, BAALC, BRINP2, C11orf87, CA10, CAMK1G, CAMK2A, CDH20, CELF4, CLVS2, CNTN2, DCLK1, DCLK2, DGKI, DNER, DTNA, DYNC1I1, ELAVL3,
FABP7, FAIM2, FAM107A, FGF1, GABBR2, GABRA1, GABRA2, GABRB1, GAD2, GAP43, GFAP, GPR173, GRIA1, GRIA2, GRIA3, GRIA4, GRIN2A, GRIN2B, GRM1, GRM5, HTR5A, KCNA4, KCNIP1, KCNJ9, LRRC3B,
LRRC4C, LRRTM3, LSAMP, MAP6, MEGF10, MMD2, MT3, NCAN, NDP, NDRG4, NLGN1, NOVA1, NPAS3, NTM, NTRK2, NTSR2, NXPH1, OPCML, PEA15, PHLDB1, PHYHIP, PLP1, PLPPR4, PMP2, PPFIA2,
PSD2, PSD3, PTN, PTPRZ1, RBFOX1, RGS8, SCN2A, SCN2B, SHC3, SLC17A7, SLC1A2, SLC1A3, SLC39A12, SLC6A1, SLC6A7, SLCO1C1, SLITRK2, SPHKAP, SRRM4, STMN4, SYNPR, TAGLN3, TCEAL6, TCEAL7, TMEM35A,
TNR
